Compound: droperidol
Species: Homo sapiens
Database: DSigDB
Evidence: approved drug, PubChem bioassay activity

Targets (19):
- ABCB1 (ATP binding cassette subfamily B member 1)
- ADRA1D (adrenoceptor alpha 1D): IC50 0.083 uM
- ADRA2A (adrenoceptor alpha 2A): IC50 2.965 uM
- ADRA2B (adrenoceptor alpha 2B): IC50 0.22 uM
- ADRA2C (adrenoceptor alpha 2C): IC50 1.763 uM
- ALPL (alkaline phosphatase, biomineralization associated)
- CHRM4 (cholinergic receptor muscarinic 4): IC50 3.849 uM
- CHRM5 (cholinergic receptor muscarinic 5): IC50 2.298 uM
- CYP2D6 (cytochrome P450 family 2 subfamily D member 6 (gene/pseudogene)): Potency 3.1623 uM
- DRD1 (dopamine receptor D1): IC50 1.092 uM
- DRD2 (dopamine receptor D2): IC50 0.00241 uM
- DRD3 (dopamine receptor D3): IC50 0.00277 uM
- DRD4 (dopamine receptor D4)
- HRH1 (histamine receptor H1): IC50 4.519 uM
- HTR2A (5-hydroxytryptamine receptor 2A): IC50 0.00258 uM
- HTR2B (5-hydroxytryptamine receptor 2B): IC50 1.342 uM
- HTR2C (5-hydroxytryptamine receptor 2C): IC50 0.454 uM
- KCNH2 (potassium voltage-gated channel subfamily H member 2): IC50 0.0322 uM; IC50 0.03236 uM; IC50 0.9272 uM
- UHRF1 (ubiquitin like with PHD and ring finger domains 1)
